Gene set: PMC7691524 F7
Species: Homo sapiens
Database: Enrichr library PFOCR Pathways 2023
Study: PMC7691524
Set type: genes read from a pathway figure of a published paper
Resource: https://pfocr.wikipathways.org/

Genes (10):
DHRS3, ALDH1A2, RGR, RDH10, RETSAT, CYP26B1, CYP26A1, AOX1, LRAT, RBP4
